# Regulation of Type B Pancreatic Cell Development (GO:2000074)

Organism: Homo sapiens
Source: Enrichr library GO Biological Process 2026
Set type: genes annotated to a Gene Ontology biological process
Resource: http://www.geneontology.org/

Genes (9):
AKT1, BAD, BMAL1, CLOCK, GSK3A, GSK3B, NKX6-1, RFX3, RHEB
